Disease: velocardiofacial syndrome
Species: Homo sapiens
Database: GenCC gene-disease validity submissions
Identifier: MONDO:0008644

Genes (1):
- TBX1 (T-box transcription factor 1): strong (autosomal dominant, Ambry Genetics)
